Organism: Homo sapiens
Source: Harmonizome dataset DepMap CRISPR Gene Dependency
Set type: cell line
Association: gene-cell line associations by sensitivity of cell line to gene knockdown
Measurement: relative cell proliferation

Genes (902):
POU4F1, OR13C2, EDEM1, MBP, SH2D5, UBASH3B, MARCHF1, SND1, LDAF1, H1-6, ACP2, MYO5B, ATXN7, HERPUD1, DUSP5, RAB30, ZNF800, OR10G4, FBXO46, TLE5, CSNK1A1L, CEP164, R3HDML, ZNF296, LCE1D,
CCDC15, OBI1, GNA11, CCM2, WNT9A, UBAP1L, PRDM1, GPR32, ZNF555, SPMAP2, MCF2L2, IL6ST, ZBTB21, OR8B2, CHML, RUSF1, OR5AK2, IL6R, TRABD2B, PRRT1, MYL6B, SLC30A5, NCOA3, TIMP3, CIMIP4,
MAGEB6, SECISBP2, TMEM160, DNAJC7, ATG4D, CPEB4, PHF13, DSPP, KCTD20, NMRK2, PPIC, TXNDC11, OR51A4, HOXD3, ENTREP3, TCL1A, ZSWIM7, ZMIZ2, FCRL3, CORO1A, JAK1, SULF2, PRR14, SIK3, RNF150,
WDFY3, PIM2, DYSF, MEF2C, CLBA1, RXRB, SHF, LRRC8B, ZNF384, SLC28A1, MFRP, COX7A2L, LHFPL2, NRP2, IL22, OR10G9, STAT3, SEMA4D, DEFB127, RNF122, CEP128, NR6A1, RRM2B, MSANTD2, MCHR1,
STK10, SH3BP5, POLB, OR5H14, CCL25, CDK8, C11orf71, OR51B4, IKZF1, BDKRB1, CAMK2D, HAT1, POU2AF1, GIPC3, PRAMEF14, PCDHAC2, SLFN12, CTBP1, PDCD10, ACE, C9orf85, UBE2J1, TSPYL6, SMAD7, NSD3,
GOLGA7B, TCF3, DPYSL4, PWWP2B, PRR9, HTR5A, MYL12A, SMARCD3, DND1, SMCHD1, UBALD2, STRBP, CCL4, MATK, MCM9, RGR, PRPH, TMBIM4, SLC6A11, HDAC11, ZNF233, H1-4, ADAMDEC1, EPHA5, TXNL1,
CHD5, ALG12, PKNOX2, VSNL1, MMP13, MBOAT4, MKI67, MAPK3, SLITRK5, ADRA1A, PRR15L, IZUMO3, CHMP4C, SLC71A2, ITGA9, MOGAT2, ARHGEF11, APOA1, MYL3, UCK2, TNFRSF9, CDH26, KMT2C, PSG1, TFF3,
SLC34A1, PTPRZ1, PCIF1, CYP2A6, S100A9, ETV2, NT5C1A, TMOD4, P2RX5, TRPV6, ERN1, P2RY2, GSTM4, EGLN2, SLC15A1, MGP, BCAT1, TNK2, NXPE2, KRTAP10-11, MAP4, AMTN, IPMK, ARID3A, TRIM60,
STK32A, TMEM145, LARGE2, COL18A1, DLG1, ITLN2, GIMAP1, TTC21A, P4HB, ZNF749, ADIPOR2, CAV3, KHDC1, C1GALT1C1, RIPOR2, JHY, BTBD18, SEC24A, AFAP1, AMOTL2, CARD18, CARF, EPHX1, PLK5, IL2,
LRIF1, ATXN2, FADS3, CHRNE, SERPIND1, ARHGAP30, EPHA3, CDC42BPG, GLS, IRF4, ALG3, ENTPD2, SYNPO2, PCGF6, ARHGAP23, RAB27A, OGFOD3, MPV17L, PHETA2, PTPRB, WIPI1, B3GNT2, CCL3, ZFAND2A, CHST9,
LTA, ZDHHC16, RNF149, SLC22A12, CYB5D1, COL7A1, P4HTM, NSG2, ZBTB48, KCTD5, GPR6, PPP2R5A, USP22, CASP1, LRP8, CHGB, MAL, PTTG2, NRAS, BRME1, AGPAT1, TLE3, MBD2, OTP, BMP8B,
DOCK8, TAS2R30, PLBD2, LCMT2, ACAA1, ZFPM2, PSG8, SYCE1L, PMEL, CDH8, IFT43, HDAC8, OPRD1, RNF113B, ZNF599, VDAC2, TOGARAM2, LETMD1, TMOD3, DYRK1A, OR7A5, POTEM, PDE9A, BNIPL, CLINT1,
ROPN1B, MZB1, SFMBT2, CYP2C8, DUSP10, ADAMTS15, HSPA6, CD5L, LIPT1, GATM, PLD3, APOA4, PSMC3IP, TGFB1I1, CPM, NDFIP2, TAF9, KXD1, AZIN1, TMIGD1, ABTB2, PRR23C, MPDU1, SDHAF4, EBF2,
TEKT5, RNF43, C2CD2L, GALC, SS18, FOXO1, MYO16, SHISAL2A, SLC6A5, CRAMP1, FBN2, RTN4RL1, MAMDC4, DUSP9, RERE, MACIR, OR13F1, C3, OSTN, GDE1, DNAJC3, ZNF710, HNRNPD, CUEDC1, USP3,
PEAR1, NRXN3, OR9Q1, EPHX2, FILIP1L, IQCH, HEPHL1, OR2T35, SERPINB2, HADHA, SPEN, SHC2, PSEN2, ANKRD37, DENND6A, ZNF48, PPP3CA, HSD3B2, ERAP2, COBLL1, PCGF5, EXPH5, DPM1, VENTX, KRIT1,
RASAL1, OPRL1, PMP2, CD164L2, HOGA1, SPATA12, EXD3, SHOC1, BEND5, LYRM2, LCNL1, MTMR11, C1QTNF2, GAGE12H, PCDHA4, SPINK7, RETNLB, BACE2, CMTR2, UBTD2, SYN3, MAVS, RNF31, MCOLN1, ADRB2,
FCN1, RUFY3, PCDHGA6, ACSL4, BCOR, FBXO36, CDK3, SUPT7L, STAT6, UNG, UBE2Q1, RFPL3, PBXIP1, RHBDD1, GPANK1, DYNC1LI1, MAST2, GABRA6, OSBPL2, RBBP7, NETO2, CASP7, TTC21B, NETO1, CD3D,
ATP8B3, MRGPRX1, NLRP3, PCDH17, EPHA4, PLCB1, ELAVL3, OR2J3, KRT5, SLC25A12, TTC7A, RAPGEF4, BRD9, IL17C, HDAC1, HUS1B, FLT3, FRAT2, TANC1, POLL, DNAJB11, DLGAP3, LMOD2, GBP3, OR13G1,
BTC, DNAJC14, KIAA1671, RAP1GAP2, LGALS13, XPO4, OR10A3, NAXD, ASPDH, PAFAH1B3, FAS, BTN2A2, DENND4B, RIC8A, MOXD1, MAN1B1, S100A6, ZNF679, SLC25A17, EDDM3A, SLC25A32, SBSN, TRIM17, OLFML2B, CTNNBIP1,
OR2H1, PPM1K, THUMPD2, CAV2, ADH5, MBNL1, RAB27B, SLC33A1, ZNF609, CXCR1, GPCPD1, JDP2, PAK1, TMEM205, KLHL18, WASHC2C, PRAMEF20, FHIP2A, EPHA2, SSH1, SERPINE3, ZNF420, DGKQ, SLC22A2, MAST3,
LRRC27, FOXI1, UPK2, ALPP, MORF4L1, BRINP2, SPINT1, KLHL29, ARRB2, DYNAP, MED13L, FBXO28, FHOD3, SLC34A3, AMMECR1L, STK40, MND1, DMXL1, ADRA2A, SEZ6, MAMSTR, CXXC4, CD300LD, NUP210L, TMEM89,
PHEX, LYPD4, ABCB6, ZC3H12A, MTA2, CBFA2T2, LYPD6B, DERL3, SLC43A3, SERPINE1, IL17REL, METTL22, PAGR1, C2orf69, ITPK1, ABCC8, GLDC, PRKAR1A, RAF1, S100PBP, CIART, OR2T27, CEP162, PAXIP1, TNXB,
DPM2, SWI5, CNNM2, MANF, OR8A1, TRIM36, ASIC5, XBP1, IFIT5, TMEM219, BAIAP2L2, PCSK2, ZNF813, LRRC45, PABPC4, DET1, PARD6G, CNTD1, H2BC26, PRKAR1B, FBXW10B, ARGFX, RNF138, CALN1, FTSJ1,
OVOL2, ZNF507, NUDT3, FAM228A, ZNF292, NR1I2, CHCHD3, EFNA4, PNPLA8, CSMD3, RARRES2, DDX39A, RPS6KA1, KAT6A, CFAP95, WBP2, NCF4, ACTL6B, VCPIP1, AKTIP, PPID, RNFT2, MYOM3, POC1A, JARID2,
KPNA2, PCDHGA12, TMEM229B, TRIM49D1, TMEM97, AK2, DENND2C, NSFL1C, STX1B, CADM1, ATP13A5, CYP2A7, PDZK1, OR1J1, GPSM1, PRLH, MME, XDH, NLRP1, GH2, TRIB1, IFT46, APIP, WFDC6, SUMO3,
FETUB, UBQLNL, LGALS7B, DAB2IP, BARHL1, MB, AGFG2, ABTB3, ATP1B3, ARMCX6, ZNF837, FGF12, GALP, SPMAP1, ANKRD6, ATAD3C, H4C9, PSG6, STAR, SSH3, UGT1A3, HDGFL3, FAM181B, PAXX, ZFYVE26,
CCR10, SRR, LRRC2, SSX5, COLQ, TMPRSS9, OR2M7, SIPA1L1, GXYLT1, MSRB3, ATP6V0A1, ARHGAP4, FIGNL1, PCDHA9, PCCB, IFNA1, TPO, CLEC4M, SYT9, ZDHHC11, CD55, SAP30L, ITGA7, PROK1, BLID,
ALOX15, ZG16, ACBD3, PCDHA3, GPR173, CEP43, XRRA1, VTN, DPM3, STARD13, PMM2, EIF5AL1, PLAUR, FOXK1, RAD54B, ATF7IP, ZBTB44, METTL25B, SLC1A2, HLA-C, SLC38A2, MICOS13, TSC2, MMGT1, DNAAF5,
DENND2D, CEBPG, PLD4, SLC7A1, ITGA8, ZHX1, SMARCD1, PIP4K2B, KRTAP19-3, FCRL4, PI16, HSPB2, TADA1, CBFB, TASOR, BCKDHA, SGPP2, PLA2G5, SDHA, FGFBP3, CBX1, HOMER3, HACL2, PLS1, TMSB15A,
NMNAT1, CFAP97, NLRP4, MORC2, NDUFAF2, ARHGAP5, ATP2C1, C1QTNF9, AWAT1, STPG4, IFITM5, C10orf71, HTRA3, TLR10, CRYGB, ENSA, GJB1, ABR, ACTN1, GCKR, PID1, NDUFV3, HIF1AN, MATN4, VNN1,
DIP2C, HDAC6, SPAG4, TEX261, ZMYND11, CASP6, MAP6, C10orf120, KCNK15, H2AC8, RBM20, CXCL14, HES2, AKT2, SLCO2B1, GRK3, STAM, IGSF9, RAD51AP2, F11R, EAF2, PKN1, IL17RC, MXRA7, XPR1,
VWF, ZMYND8, IDE, PNRC1, SOCS7, ITGB1BP1, SFTPC, ZNF366, OR11L1, CBX6, NCF1, IGSF1, ZNF846, ANOS1, MYL11, TMEM207, ORM2, PATE4, LCTL, ADAMTSL5, OR51L1, ADRA1B, HAS2, UBXN4, RYR3,
TNFRSF14, EMC6, GBA1, ASAH1, GNG8, SFMBT1, CYP27A1, RANBP6, MAT2B, LPCAT3, TBCCD1, TEX2, GSTT2B, TPM2, FAM167A, CHSY1, CD1B, ZNFX1, ZNF771, PLEKHO1, LRGUK, FAM3D, CACNA1A, SNX18, MYH13,
HTR1A, SFRP1, CCDC32, ZNF764, OR2G6, NFE2L3, OTULIN, ZNF747, TAF5L, MZT2B, ESRRB, MLLT10, FSTL4, PLPPR2, USP45, TST, ABCF3, SCN8A, WNT10B, SEMA3G, CARM1, NIPSNAP3B, ATF5, FMO2, EDF1,
YIF1B, MEN1, WHAMM, OR4K1, FHL5, CCHCR1, CD63, MUC21, BATF, PAN2, CILP2, HCRTR1, SUB1, CSRP1, PLXNA2, ASF1B, MFSD12, ZNF695, NLRC4, ENG, CEMP1, CAB39, LYPLA1, ADAP1, GK5,
SHOC2, PSME2, OR10A7, VPS13C, PNCK, FCGRT, IFNA4, BAHD1, CA5A, EXD1, CPEB3, CSH2, CCNC, WDR81, TMED8, CAPN10, HELT, SSX3, PLA2G6, CLDND1, ZGPAT, COLEC10, TCEA1, CKMT2, DCST2,
ANKRD31, RTL8C

Gene list: OCIMY7
cell line derived from haematopoietic and lymphoid tissue (Cancer Cell Line Encyclopedia)
Link: https://depmap.org/portal/cell_line/ACH-000436
